# ribonucleoside monophosphate biosynthetic process

Organism: Gallus gallus
Source: Gene Ontology annotations
Aspect: biological process
Evidence codes: IEA electronic annotation

The chemical reactions and pathways resulting in the formation of a ribonucleoside monophosphate, a compound consisting of a nucleobase linked to a ribose sugar esterified with phosphate on the sugar.

Genes annotated directly (2):
- PRPS1L1 (phosphoribosyl pyrophosphate synthetase 1-like 1): involved in, IEA
- PRPS2 (phosphoribosyl pyrophosphate synthetase 2): involved in, IEA

Further genes annotated to more specific terms (30):
UMPS LOC769866 RFK RFKL GARTL ADSS2 PPAT ATIC APRTL UPP1 ADK GART UCKL1 AMPD3 HPRT1 APRT ADSS1 AMPD1 ADA PAICS LOC776992 UCK2 NUDT2 CDA UCK1
AMPD2 ADSL GMPS CAD IMPDH2

Identifier: GO:0009156
Synonyms: ribonucleoside monophosphate anabolism; ribonucleoside monophosphate biosynthesis; ribonucleoside monophosphate formation; ribonucleoside monophosphate synthesis
Parent terms: is a nucleoside monophosphate biosynthetic process
Child terms with annotated genes: purine ribonucleoside monophosphate biosynthetic process (20); pyrimidine ribonucleoside monophosphate biosynthetic process (8); FMN biosynthetic process (2)
